Organism: Homo sapiens
Source: Harmonizome dataset ENCODE Transcription Factor Targets (part 1 of 4)
Set type: transcription factor
Association: target gene-transcription factor associations by binding of transcription factor near transcription start site of gene
Measurement: transcription factor DNA-binding by ChIP-seq

Genes (10916):
A2ML1, AAA1, AAAS, AACS, AADAT, AAGAB, AAK1, AAMDC, AAMP, AANAT, AAR2, AARD, AARS1, AARS2, AARSD1, AASDH, AASDHPPT, AASS, AATF, ABAT, ABCA1, ABCA11P, ABCA15P, ABCA17P, ABCA2,
ABCA3, ABCA5, ABCA7, ABCB10, ABCB6, ABCB7, ABCB8, ABCB9, ABCC1, ABCC10, ABCC2, ABCC3, ABCC4, ABCC5, ABCC8, ABCD1, ABCD3, ABCD4, ABCE1, ABCF2, ABCF3, ABCG1, ABCG2, ABHD10, ABHD11,
ABHD12, ABHD13, ABHD14A, ABHD14A-ACY1, ABHD14B, ABHD15, ABHD17B, ABHD17C, ABHD18, ABHD2, ABHD3, ABHD4, ABHD5, ABHD6, ABHD8, ABI1, ABI2, ABI3, ABITRAM, ABL1, ABL2, ABLIM2, ABLIM3, ABO, ABR,
ABRACL, ABRAXAS1, ABRAXAS2, ABT1, ABTB1, ABTB2, ABTB3, ACAA1, ACAA2, ACACA, ACAD10, ACAD11, ACAD8, ACAD9, ACADM, ACADS, ACADSB, ACADVL, ACAN, ACAP1, ACAP2, ACAP3, ACAT1, ACAT2, ACBD3,
ACBD4, ACBD5, ACBD6, ACBD7, ACCS, ACD, ACE, ACER1, ACER2, ACER3, ACHE, ACIN1, ACKR3, ACLY, ACO1, ACO2, ACOT1, ACOT12, ACOT13, ACOT2, ACOT7, ACOT8, ACOT9, ACOX1, ACOX3,
ACOXL, ACP1, ACP2, ACP3, ACP5, ACP6, ACP7, ACSF2, ACSF3, ACSL3, ACSL4, ACSL5, ACSM1, ACSM3, ACSM6, ACSS1, ACSS2, ACSS3, ACTA1, ACTA2, ACTB, ACTBL2, ACTC1, ACTG1, ACTL10,
ACTL6A, ACTL6B, ACTL8, ACTL9, ACTMAP, ACTN1, ACTN2, ACTN3, ACTN4, ACTR10, ACTR1A, ACTR1B, ACTR2, ACTR3, ACTR3B, ACTR3C, ACTR5, ACTR6, ACTR8, ACTRT3, ACVR1, ACVR1B, ACVR1C, ACVR2A, ACVR2B,
ACVRL1, ACY1, ACYP1, ACYP2, ADA, ADAM10, ADAM12, ADAM15, ADAM17, ADAM19, ADAM1A, ADAM22, ADAM28, ADAM9, ADAMTS1, ADAMTS10, ADAMTS12, ADAMTS14, ADAMTS15, ADAMTS16, ADAMTS17, ADAMTS19, ADAMTS2, ADAMTS20, ADAMTS3,
ADAMTS4, ADAMTS5, ADAMTS6, ADAMTS7, ADAMTS9, ADAMTS9-AS2, ADAMTSL1, ADAMTSL2, ADAMTSL3, ADAMTSL4, ADAMTSL5, ADAR, ADARB1, ADARB2, ADAT1, ADAT2, ADAT3, ADCK1, ADCK5, ADCY1, ADCY2, ADCY3, ADCY4, ADCY6, ADCY8,
ADD1, ADD2, ADD3, ADGB, ADGRA2, ADGRA3, ADGRB2, ADGRB3, ADGRD2, ADGRE2, ADGRE5, ADGRF3, ADGRF4, ADGRG1, ADGRG3, ADGRG6, ADGRL1, ADGRL2, ADGRL4, ADGRV1, ADH5, ADHFE1, ADI1, ADIPOR1, ADIPOR2,
ADIRF, ADISSP, ADK, ADM, ADM2, ADM5, ADNP, ADNP2, ADO, ADORA1, ADORA2A-AS1, ADORA2B, ADPGK, ADPRH, ADPRM, ADPRS, ADRA1A, ADRA1B, ADRA1D, ADRA2A, ADRA2B, ADRA2C, ADRB1, ADRB2, ADRM1,
ADSL, ADSS1, ADSS2, AEBP2, AEN, AFAP1, AFAP1L1, AFAP1L2, AFDN, AFDN-DT, AFF1, AFF2, AFF4, AFG1L, AFG3L2, AFMID, AFTPH, AGA, AGAP1, AGAP11, AGAP3, AGAP7P, AGBL2, AGBL3, AGBL5,
AGFG1, AGFG2, AGGF1, AGK, AGL, AGMAT, AGO1, AGO2, AGO3, AGO4, AGPAT1, AGPAT2, AGPAT3, AGPAT4, AGPAT4-IT1, AGPAT5, AGPS, AGRN, AGT, AGTPBP1, AGTR1, AGTRAP, AHCTF1, AHCY, AHCYL1,
AHCYL2, AHDC1, AHI1, AHI1-DT, AHNAK, AHNAK2, AHR, AHSA1, AHSA2P, AHSG, AIDA, AIF1L, AIFM1, AIFM2, AIG1, AIMP1, AIMP2, AIP, AIPL1, AIRIM, AJM1, AJUBA, AK1, AK2, AK3,
AK4, AK5, AK7, AK8, AK9, AKAIN1, AKAP1, AKAP10, AKAP11, AKAP12, AKAP13, AKAP17A, AKAP5, AKAP7, AKAP8, AKAP8L, AKAP9, AKIP1, AKIRIN1, AKIRIN2, AKR1A1, AKR1B1, AKR1B10, AKR1B15, AKR1E2,
AKR7A2, AKT1, AKT1S1, AKT2, AKTIP, ALAD, ALAS1, ALCAM, ALDH16A1, ALDH18A1, ALDH1A1, ALDH1A2, ALDH1B1, ALDH1L2, ALDH2, ALDH3A1, ALDH3A2, ALDH3B1, ALDH4A1, ALDH5A1, ALDH6A1, ALDH7A1, ALDH9A1, ALDOA, ALDOC,
ALG1, ALG10, ALG10B, ALG11, ALG12, ALG13, ALG14, ALG1L1P, ALG2, ALG3, ALG5, ALG6, ALG8, ALG9, ALK, ALKAL2, ALKBH1, ALKBH2, ALKBH3, ALKBH4, ALKBH5, ALKBH6, ALKBH7, ALKBH8, ALMS1,
ALOX12P2, ALOX5, ALOXE3, ALPK3, ALPL, ALS2, ALS2CL, ALX1, ALX4, ALYREF, AMACR, AMD1, AMDHD1, AMDHD2, AMER1, AMER2, AMER3, AMFR, AMIGO1, AMIGO2, AMIGO3, AMN1, AMOTL1, AMOTL2, AMPD2,
AMPD3, AMPH, AMT, AMZ1, AMZ2, AMZ2P1, ANAPC1, ANAPC10, ANAPC11, ANAPC13, ANAPC15, ANAPC16, ANAPC2, ANAPC4, ANAPC5, ANAPC7, ANG, ANGEL1, ANGEL2, ANGPT1, ANGPTL2, ANGPTL4, ANGPTL5, ANK1, ANK2,
ANK3, ANKAR, ANKEF1, ANKFY1, ANKH, ANKHD1, ANKHD1-EIF4EBP3, ANKIB1, ANKK1, ANKLE1, ANKMY1, ANKMY2, ANKRA2, ANKRD1, ANKRD10, ANKRD11, ANKRD12, ANKRD13A, ANKRD13B, ANKRD13C, ANKRD13C-DT, ANKRD13D, ANKRD16, ANKRD17, ANKRD18A,
ANKRD18B, ANKRD18DP, ANKRD19P, ANKRD2, ANKRD20A4P, ANKRD22, ANKRD24, ANKRD26, ANKRD27, ANKRD28, ANKRD29, ANKRD30BL, ANKRD31, ANKRD33B, ANKRD34A, ANKRD34B, ANKRD34C, ANKRD36, ANKRD36B, ANKRD36BP2, ANKRD37, ANKRD39, ANKRD40, ANKRD42, ANKRD44,
ANKRD45, ANKRD46, ANKRD49, ANKRD50, ANKRD52, ANKRD53, ANKRD54, ANKRD6, ANKRD9, ANKS1A, ANKS3, ANKS6, ANKZF1, ANLN, ANO10, ANO2, ANO3, ANO4, ANO5, ANO6, ANO8, ANO9, ANP32A, ANP32B, ANP32E,
ANTKMT, ANTXR1, ANTXR2, ANXA1, ANXA11, ANXA2, ANXA2P2, ANXA2R, ANXA3, ANXA4, ANXA5, ANXA6, ANXA7, ANXA9, AOPEP, AOX1, AP1AR, AP1B1, AP1B1P1, AP1G1, AP1G2, AP1M1, AP1M2, AP1S1, AP1S2,
AP1S3, AP2A1, AP2A2, AP2B1, AP2M1, AP2S1, AP3B1, AP3B2, AP3D1, AP3M1, AP3M2, AP3S1, AP3S2, AP4B1, AP4E1, AP4M1, AP4S1, AP5M1, AP5S1, AP5Z1, APAF1, APBA1, APBA2, APBA3, APBB1,
APBB1IP, APBB2, APBB3, APC, APCDD1, APEH, APEX1, APEX2, APH1A, APH1B, API5, APIP, APLF, APLP1, APLP2, APMAP, APOA1, APOA5, APOB, APOBEC3B, APOBEC3C, APOBEC3F, APOBEC3H, APOC1, APOC1P1,
APOD, APOE, APOL2, APOL6, APOLD1, APOM, APOO, APOOL, APP, APPBP2, APPL1, APPL2, APRT, APTX, AQP11, AQP3, AQP5, AQP7, AQR, ARAF, ARAP1, ARAP3, ARB2A, ARC, ARCN1,
AREL1, ARF1, ARF3, ARF4, ARF5, ARF6, ARFGAP1, ARFGAP2, ARFGAP3, ARFGEF1, ARFGEF2, ARFGEF3, ARFIP1, ARFIP2, ARFRP1, ARG2, ARGLU1, ARHGAP1, ARHGAP10, ARHGAP11A, ARHGAP11B, ARHGAP12, ARHGAP17, ARHGAP18, ARHGAP19,
ARHGAP19-SLIT1, ARHGAP20, ARHGAP21, ARHGAP22, ARHGAP23, ARHGAP24, ARHGAP26, ARHGAP27, ARHGAP29, ARHGAP30, ARHGAP36, ARHGAP4, ARHGAP42, ARHGAP44, ARHGAP45, ARHGAP5, ARHGAP5-AS1, ARHGDIA, ARHGEF1, ARHGEF10, ARHGEF10L, ARHGEF11, ARHGEF12, ARHGEF16, ARHGEF17,
ARHGEF18, ARHGEF19, ARHGEF2, ARHGEF25, ARHGEF26, ARHGEF26-AS1, ARHGEF3, ARHGEF39, ARHGEF4, ARHGEF40, ARHGEF7, ARHGEF9, ARID1A, ARID1B, ARID2, ARID3B, ARID4A, ARID4B, ARID5A, ARID5B, ARIH1, ARIH2, ARIH2OS, ARK2C, ARK2N,
ARL1, ARL10, ARL11, ARL13B, ARL14EP, ARL15, ARL16, ARL2, ARL2-SNX15, ARL2BP, ARL3, ARL4A, ARL4C, ARL4D, ARL5A, ARL5B, ARL5C, ARL6, ARL6IP1, ARL6IP4, ARL6IP5, ARL6IP6, ARL8A, ARL8B, ARL9,
ARMC1, ARMC10, ARMC12, ARMC2, ARMC3, ARMC5, ARMC6, ARMC7, ARMC8, ARMC9, ARMCX1, ARMCX2, ARMCX3, ARMCX4, ARMCX5, ARMCX5-GPRASP2, ARMCX6, ARMH1, ARMH3, ARMH4, ARNT, ARNT2, ARPC1A, ARPC1B, ARPC2,
ARPC3, ARPC4, ARPC4-TTLL3, ARPC5, ARPC5L, ARPIN, ARPIN-AP3S2, ARPP19, ARRB1, ARRB2, ARRDC1, ARRDC1-AS1, ARRDC2, ARRDC3, ARRDC4, ARSB, ARSD, ARSG, ARSI, ARSJ, ARSK, ART5, ARTN, ARV1, ARVCF,
ARX, AS3MT, ASAH1, ASAH2B, ASAP1, ASAP2, ASAP3, ASB1, ASB13, ASB16-AS1, ASB3, ASB4, ASB5, ASB6, ASB7, ASB8, ASB9, ASCC1, ASCC2, ASCC3, ASCL1, ASCL2, ASCL4, ASF1A, ASF1B,
ASGR1, ASH1L, ASH2L, ASIC1, ASIC2, ASIC4, ASL, ASNS, ASNSD1, ASPH, ASPHD1, ASPM, ASPN, ASPNAT, ASPSCR1, ASRGL1, ASS1, ASTE1, ASTL, ASTN1, ASXL1, ASXL2, ATAD1, ATAD2, ATAD2B,
ATAD3A, ATAD3B, ATAD5, ATCAY, ATE1, ATF1, ATF2, ATF3, ATF4, ATF5, ATF6, ATF6B, ATF7, ATF7IP, ATF7IP2, ATG10, ATG101, ATG12, ATG13, ATG14, ATG16L1, ATG16L2, ATG2A, ATG2B, ATG3,
ATG4A, ATG4B, ATG4C, ATG4D, ATG5, ATG7, ATG9A, ATIC, ATL1, ATL2, ATL3, ATM, ATMIN, ATN1, ATOH1, ATOH7, ATOSA, ATOSB, ATOX1, ATP10A, ATP10D, ATP11A, ATP11B, ATP12A, ATP13A1,
ATP13A2, ATP1A1, ATP1A1-AS1, ATP1A2, ATP1A3, ATP1B1, ATP1B2, ATP1B3, ATP2A1, ATP2A2, ATP2A3, ATP2B4, ATP2C1, ATP5F1A, ATP5F1B, ATP5F1C, ATP5F1D, ATP5F1E, ATP5IF1, ATP5MC1, ATP5MC2, ATP5MC3, ATP5ME, ATP5MF, ATP5MF-PTCD1,
ATP5MG, ATP5MJ, ATP5PB, ATP5PD, ATP5PF, ATP5PO, ATP6AP1, ATP6AP2, ATP6V0A1, ATP6V0A2, ATP6V0A4, ATP6V0B, ATP6V0C, ATP6V0CP3, ATP6V0D1, ATP6V0E1, ATP6V0E2, ATP6V1A, ATP6V1B2, ATP6V1C1, ATP6V1D, ATP6V1E1, ATP6V1F, ATP6V1G1, ATP6V1G2,
ATP6V1H, ATP7A, ATP7B, ATP8A1, ATP8B1, ATP8B2, ATP8B3, ATP8B5P, ATP9A, ATP9B, ATPAF1, ATPAF2, ATPSCKMT, ATR, ATRAID, ATRIP, ATRN, ATRNL1, ATRX, ATXN1, ATXN10, ATXN1L, ATXN2, ATXN2L, ATXN3,
ATXN7, ATXN7L1, ATXN7L2, ATXN7L3, ATXN7L3B, ATXN8OS, AUH, AUNIP, AUP1, AURKA, AURKAIP1, AURKB, AVEN, AVL9, AVPI1, AVPR1A, AVPR1B, AVPR2, AXDND1, AXIN1, AXIN2, AXL, AZI2, AZIN1, AZIN2,
B2M, B3GALNT1, B3GALNT2, B3GALT4, B3GALT5-AS1, B3GALT6, B3GAT1, B3GAT2, B3GAT3, B3GLCT, B3GNT1, B3GNT2, B3GNT4, B3GNT5, B3GNT7, B3GNT8, B3GNT9, B4GALNT1, B4GALNT2, B4GALT1, B4GALT2, B4GALT3, B4GALT4, B4GALT5, B4GALT6,
B4GALT7, B9D1, B9D2, BABAM1, BABAM2, BACC1, BACE1, BACH2, BAD, BAG1, BAG2, BAG3, BAG4, BAG5, BAGE, BAGE2, BAGE3, BAGE4, BAGE5, BAHCC1, BAHD1, BAIAP2, BAIAP2L1, BAIAP2L2, BAIAP3,
BAK1, BAMBI, BANF1, BANK1, BANP, BAP1, BARD1, BARHL1, BARHL2, BASP1, BASP1-AS1, BATF2, BATF3, BAX, BAZ1A, BAZ1B, BAZ2A, BAZ2B, BBC3, BBIP1, BBLN, BBOF1, BBS1, BBS10, BBS12,
BBS2, BBS4, BBS5, BBS7, BBS9, BBX, BCAM, BCAN, BCAP29, BCAP31, BCAR1, BCAR3, BCAS2, BCAS3, BCAS4, BCAT1, BCAT2, BCCIP, BCDIN3D, BCKDHA, BCKDHB, BCKDK, BCL10, BCL11A, BCL11B,
BCL2, BCL2L1, BCL2L11, BCL2L12, BCL2L13, BCL2L2, BCL2L2-PABPN1, BCL3, BCL6, BCL6B, BCL7A, BCL7B, BCL7C, BCL9, BCL9L, BCLAF1, BCO2, BCOR, BCR, BCRP2, BCS1L, BDH2, BDKRB1, BDKRB2, BDNF,
BDNF-AS, BDP1, BECN1, BEND3, BEND4, BEND6, BEST1, BEST2, BEST3, BEST4, BET1, BET1L, BEX1, BEX2, BEX3, BEX4, BFAR, BFSP1, BGN, BHLHA15, BHLHA9, BHLHE22, BHLHE40, BHLHE41, BICC1,
BICD1, BICD2, BICDL1, BICDL3P, BICRA, BID, BIK, BIN1, BIN3, BIRC2, BIRC3, BIRC5, BIRC6, BIRC7, BIVM, BKGD, BLCAP, BLID, BLM, BLMH, BLOC1S1, BLOC1S1-RDH5, BLOC1S2, BLOC1S3, BLOC1S4,
BLOC1S5, BLOC1S5-TXNDC5, BLOC1S6, BLTP2, BLVRA, BLVRB, BLZF1, BMAL1, BMAL2, BMF, BMI1, BMP1, BMP2K, BMP3, BMP4, BMP6, BMP7, BMP8A, BMP8B, BMPR1A, BMPR1B, BMPR2, BMS1, BMS1P4, BNC1,
BNC2, BNIP1, BNIP2, BNIP3, BNIP3L, BOC, BOD1, BOD1L1, BOK, BOK-AS1, BOLA1, BOLA3, BOLA3-DT, BOLL, BOP1, BORA, BORCS5, BORCS6, BORCS7, BORCS7-ASMT, BORCS8, BORCS8-MEF2B, BPGM, BPHL, BPI,
BPNT1, BPNT2, BPTF, BRAF, BRAP, BRAT1, BRCA1, BRCA2, BRCC3, BRD10, BRD3, BRD3OS, BRD4, BRD7, BRD8, BRD9, BRDT, BRF2, BRI3, BRI3BP, BRICD5, BRINP1, BRINP2, BRINP3, BRIP1,
BRIX1, BRK1, BRME1, BRMS1, BRMS1L, BROX, BRPF1, BRPF3, BRSK2, BRWD1, BRWD1-AS1, BRWD3, BSCL2, BSDC1, BSG, BSN, BSN-DT, BSND, BSPRY, BST2, BTAF1, BTBD1, BTBD10, BTBD17, BTBD19,
BTBD3, BTBD7, BTBD8, BTBD9, BTC, BTD, BTF3, BTF3L4, BTG1, BTG2, BTG3, BTK, BTN1A1, BTN2A1, BTN2A2, BTN2A3P, BTN3A1, BTN3A2, BTN3A3, BTRC, BUB1, BUB1B, BUB3, BUD13, BUD31,
BYSL, BZW1, BZW2, C10orf53, C10orf67, C10orf71, C10orf88, C10orf90, C10orf95, C11orf16, C11orf24, C11ORF48, C11orf52, C11orf58, C11orf65, C11orf68, C11orf71, C11orf86, C11orf91, C11orf96, C12orf43, C12orf56, C12orf57, C12orf60, C14orf119,
C14orf132, C14orf39, C14orf93, C15orf40, C15orf61, C15orf62, C16orf46, C16orf86, C16orf95, C17orf100, C17orf58, C17orf67, C17orf75, C18ORF21, C18orf32, C18orf54, C19orf12, C19orf25, C19orf33, C19orf44, C19orf47, C19orf48P, C19orf53, C19orf73, C19orf81,
C1D, C1GALT1, C1GALT1C1, C1orf115, C1orf116, C1orf122, C1orf159, C1orf174, C1orf198, C1orf210, C1orf216, C1orf220, C1orf226, C1orf35, C1orf50, C1orf52, C1orf53, C1orf56, C1orf74, C1orf94, C1QBP, C1QL1, C1QL2, C1QL3, C1QL4,
C1QTNF1, C1QTNF2, C1QTNF6, C1R, C1RL, C1RL-AS1, C1S, C20orf144, C20orf203, C20orf96, C21orf58, C21orf91, C22orf15, C22orf23, C22orf31, C22orf39, C22orf46P, C2CD2, C2CD2L, C2CD3, C2CD4A, C2CD4B, C2CD4C, C2CD4D, C2CD5,
C2orf15, C2orf42, C2orf66, C2orf68, C2orf69, C2orf76, C3, C3orf18, C3orf36, C3orf38, C3orf49, C3orf52, C3orf62, C3orf70, C3orf80, C4BPB, C4orf33, C4orf36, C4orf46, C5AR1, C5orf15, C5orf22, C5orf24, C5orf34, C5orf47,
C5orf63, C6orf120, C6orf132, C6orf141, C6orf52, C6orf62, C6orf89, C7orf25, C7orf57, C8G, C8orf34, C8orf44, C8orf44-SGK3, C8orf58, C8orf76, C8orf82, C9orf163, C9orf40, C9orf43, C9orf72, C9orf78, C9orf85, CA11, CA12, CA13,
CA14, CA2, CA5B, CA5BP1, CA7, CA8, CA9, CAAP1, CAB39, CAB39L, CABCOCO1, CABIN1, CABLES1, CABLES2, CABP1, CABYR, CACFD1, CACHD1, CACNA1A, CACNA1D, CACNA1G, CACNA1S, CACNA2D1, CACNA2D2, CACNB1,
CACNB3, CACNB4, CACNG2, CACNG3, CACTIN, CACUL1, CACYBP, CAD, CADM1, CADM2, CADM3, CADPS, CADPS2, CAGE1, CAHM, CALB1, CALB2, CALCB, CALCOCO1, CALCOCO2, CALCRL, CALD1, CALHM2, CALHM5, CALHM6,
CALM1, CALM2, CALM3, CALML4, CALR, CALR3, CALU, CAMK1, CAMK1D, CAMK1G, CAMK2D, CAMK2G, CAMK2N1, CAMK2N2, CAMK4, CAMKK1, CAMKK2, CAMKMT, CAMKV, CAMLG, CAMSAP1, CAMSAP2, CAMTA1, CAMTA2, CAND1,
CAND2, CANT1, CANX, CAP1, CAP2, CAPG, CAPN1, CAPN10, CAPN13, CAPN15, CAPN2, CAPN5, CAPN7, CAPNS1, CAPRIN1, CAPRIN2, CAPS2, CAPZA1, CAPZA2, CAPZB, CARD16, CARD19, CARD6, CARD8, CARD8-AS1,
CARD9, CARF, CARHSP1, CARINH, CARM1, CARMIL1, CARMIL2, CARMIL3, CARNMT1, CARS1, CARS2, CARTPT, CASC15, CASC2, CASC3, CASD1, CASK, CASKIN1, CASKIN2, CASP10, CASP2, CASP3, CASP4, CASP6, CASP7,
CASP8, CASP8AP2, CASP9, CASR, CASS4, CAST, CASTOR1, CASTOR3P, CASZ1, CAT, CATIP, CATSPER2P1, CATSPER4, CATSPERD, CATSPERE, CATSPERG, CAV1, CAV2, CAVIN1, CAVIN2, CAVIN3, CBFA2T2, CBFB, CBL, CBLB,
CBLC, CBLL1, CBLN1, CBLN3, CBR1, CBR4, CBS, CBX1, CBX2, CBX3, CBX3P2, CBX4, CBX5, CBX6, CBX7, CBX8, CBY1, CC2D1A, CC2D1B, CC2D2B, CCAR1, CCAR2, CCBE1, CCDC102A, CCDC102B,
CCDC106, CCDC107, CCDC110, CCDC112, CCDC116, CCDC117, CCDC12, CCDC120, CCDC121, CCDC122, CCDC124, CCDC126, CCDC127, CCDC13, CCDC134, CCDC136, CCDC137, CCDC138, CCDC14, CCDC142, CCDC144BP, CCDC146, CCDC148, CCDC15, CCDC150,
CCDC152, CCDC157, CCDC159, CCDC162P, CCDC163, CCDC167, CCDC169, CCDC169-SOHLH2, CCDC171, CCDC172, CCDC174, CCDC175, CCDC177, CCDC178, CCDC18, CCDC180, CCDC181, CCDC184, CCDC186, CCDC191, CCDC22, CCDC24, CCDC25, CCDC28A, CCDC28B,
CCDC32, CCDC34, CCDC38, CCDC39, CCDC40, CCDC42, CCDC43, CCDC47, CCDC50, CCDC51, CCDC57, CCDC59, CCDC6, CCDC61, CCDC63, CCDC66, CCDC68, CCDC69, CCDC7, CCDC71, CCDC71L, CCDC77, CCDC78, CCDC8, CCDC80,
CCDC81, CCDC82, CCDC83, CCDC85A, CCDC85B, CCDC85C, CCDC86, CCDC87, CCDC88A, CCDC88B, CCDC88C, CCDC9, CCDC90B, CCDC92, CCDC93, CCDC97, CCDC9B, CCER1, CCK, CCL1, CCL2, CCL26, CCL27, CCM2, CCN1,
CCN2, CCN3, CCNA2, CCNB1, CCNB1IP1, CCNB2, CCNC, CCND1, CCND2, CCND3, CCNDBP1, CCNE1, CCNE2, CCNF, CCNG1, CCNG2, CCNH, CCNI, CCNI2, CCNJ, CCNJL, CCNK, CCNL1, CCNL2, CCNO,
CCNP, CCNQ, CCNT1, CCNT2, CCNYL1, CCP110, CCPG1, CCR10, CCR2, CCRL2, CCS, CCSAP, CCSER1, CCSER2, CCT2, CCT3, CCT4, CCT5, CCT6A, CCT6A2P, CCT6A3P, CCT6B, CCT7, CCT8, CCZ1,
CCZ1B, CD109, CD151, CD160, CD164, CD177, CD1D, CD200, CD22, CD248, CD274, CD276, CD2AP, CD2BP2, CD300LG, CD302, CD320, CD33, CD37, CD40, CD44, CD46, CD47, CD55, CD58,
CD59, CD63, CD68, CD69, CD70, CD72, CD74, CD81, CD82, CD83, CD8A, CD9, CD99L2, CD99P1, CDA, CDADC1, CDAN1, CDC123, CDC14A, CDC14B, CDC20, CDC20B, CDC23, CDC25A, CDC25B,
CDC25C, CDC26, CDC27, CDC34, CDC37, CDC37L1, CDC40, CDC42, CDC42BPA, CDC42BPG, CDC42EP1, CDC42EP2, CDC42EP3, CDC42EP4, CDC42EP5, CDC42SE1, CDC42SE2, CDC45, CDC5L, CDC6, CDC7, CDC73, CDCA2, CDCA3, CDCA4,
CDCA5, CDCA7, CDCA7L, CDCA8, CDCP1, CDCP2, CDH1, CDH10, CDH13, CDH2, CDH22, CDH23, CDH24, CDH26, CDH3, CDH4, CDH7, CDH8, CDHR2, CDHR4, CDIN1, CDIP1, CDIPT, CDK1, CDK10,
CDK11A, CDK11B, CDK12, CDK13, CDK14, CDK16, CDK17, CDK18, CDK19, CDK2, CDK20, CDK2AP1, CDK2AP2, CDK4, CDK5, CDK5R1, CDK5RAP1, CDK5RAP2, CDK5RAP3, CDK6, CDK7, CDK8, CDK9, CDKAL1, CDKL1,
CDKL2, CDKL3, CDKL4, CDKL5, CDKN1A, CDKN1B, CDKN1C, CDKN2A, CDKN2A-AS1, CDKN2AIP, CDKN2B, CDKN2B-AS1, CDKN2C, CDKN2D, CDKN3, CDNF, CDO1, CDON, CDPF1, CDR2, CDR2L, CDS1, CDS2, CDT1, CDV3,
CDX1, CDX4, CDYL2, CEACAM1, CEBPA, CEBPB, CEBPD, CEBPE, CEBPG, CEBPZ, CECR3, CECR7, CELA2A, CELF1, CELF3, CELF4, CELF6, CELSR1, CELSR2, CELSR3, CEMIP, CEMP1, CENATAC, CENPA, CENPB,
CENPC, CENPE, CENPF, CENPH, CENPI, CENPK, CENPL, CENPM, CENPN, CENPO, CENPP, CENPQ, CENPS, CENPS-CORT, CENPT, CENPU, CENPV, CENPW, CEP104, CEP112, CEP120, CEP126, CEP131, CEP135, CEP15,
CEP152, CEP162, CEP164, CEP170, CEP170B, CEP19, CEP192, CEP20, CEP250, CEP290, CEP295, CEP350, CEP41, CEP43, CEP44, CEP55, CEP57, CEP57L1, CEP63, CEP68, CEP70, CEP72, CEP76, CEP78, CEP83,
CEP85, CEP85L, CEP89, CEP95, CEP97, CEPT1, CER1, CERCAM, CERK, CERKL, CERS1, CERS2, CERS4, CERS5, CERS6, CERT1, CES2, CES3, CETN2, CETN3, CETN4P, CFAP100, CFAP119, CFAP126, CFAP144,
CFAP161, CFAP184, CFAP20, CFAP206, CFAP20DC, CFAP210, CFAP221, CFAP263, CFAP276, CFAP298, CFAP299, CFAP300, CFAP36, CFAP410, CFAP418, CFAP43, CFAP45, CFAP52, CFAP53, CFAP57, CFAP58, CFAP61, CFAP65, CFAP68, CFAP69,
CFAP70, CFAP74, CFAP77, CFAP91, CFAP92, CFAP95, CFAP97, CFAP97D1, CFD, CFDP1, CFH, CFL1, CFL1P1, CFL2, CFLAR, CFLAR-AS1, CFP, CFTR, CGAS, CGGBP1, CGN, CGNL1, CGREF1, CGRRF1, CH25H,
CHAC1, CHAC2, CHAF1A, CHAF1B, CHCHD1, CHCHD10, CHCHD2, CHCHD3, CHCHD4, CHCHD5, CHCHD6, CHCHD7, CHCT1, CHD1, CHD1L, CHD2, CHD3, CHD4, CHD5, CHD6, CHD7, CHD8, CHD9, CHDH, CHEK1,
CHEK2, CHERP, CHGA, CHGB, CHI3L1, CHIC1, CHIC2, CHKA, CHLSN, CHM, CHMP1A, CHMP1B, CHMP2B, CHMP3, CHMP4A, CHMP4B, CHMP4C, CHMP5, CHMP6, CHN1, CHORDC1, CHP1, CHPF, CHPF2, CHPT1,
CHRAC1, CHRDL1, CHRDL2, CHRM1, CHRNA3, CHRNA5, CHRNA7, CHRNA9, CHRNB1, CHRNB2, CHRNB4, CHRND, CHRNE, CHRNG, CHST10, CHST11, CHST12, CHST13, CHST14, CHST15, CHST2, CHST3, CHST4, CHST6, CHST7,
CHST8, CHSY1, CHSY3, CHTF18, CHTF8, CHTOP, CHUK, CHURC1, CHURC1-FNTB, CIAO1, CIAO2A, CIAO2B, CIAO3, CIAPIN1, CIART, CIB1, CIB2, CIBAR1, CIBAR1-DT, CIC, CIDEA, CIDEB, CIDECP1, CIITA, CILK1,
CILP, CILP2, CIMAP1B, CIMAP1C, CIMAP2, CIMAP3, CIMIP1, CIMIP5, CIMIP6, CINP, CIP2A, CIPC, CIRBP, CIRBP-AS1, CIRSR, CISD1, CISD2, CISD3, CISH, CIT, CITED1, CITED2, CITED4, CIZ1, CKAP2,
CKAP2L, CKAP4, CKAP5, CKB, CKLF, CKLF-CMTM1, CKMT2, CKS1B, CKS2, CLASP1, CLASP2, CLASRP, CLCC1, CLCF1, CLCN2, CLCN3, CLCN4, CLCN5, CLCN6, CLCN7, CLDN1, CLDN11, CLDN12, CLDN16, CLDN19,
CLDN23, CLDN24, CLDN3, CLDN4, CLDN5, CLDN6, CLDN7, CLDN9, CLDND1, CLDND2, CLEC11A, CLEC14A, CLEC16A, CLEC1A, CLEC3B, CLEC4M, CLGN, CLHC1, CLIC3, CLIC4, CLINT1, CLIP1, CLIP3, CLIP4, CLK1,
CLK2, CLK4, CLMB, CLMN, CLMP, CLN3, CLN5, CLN6, CLN8, CLNS1A, CLOCK, CLP1, CLPB, CLPP, CLPS, CLPSL2, CLPTM1, CLPTM1L, CLPX, CLSPN, CLSTN1, CLSTN2, CLSTN3, CLTA, CLTB,
CLTC, CLTCL1, CLU, CLUH, CLUHP3, CLUL1, CLVS1, CLVS2, CLXN, CLYBL, CMAS, CMBL, CMC1, CMC2, CMC4, CMIP, CMPK1, CMPK2, CMSS1, CMTM2, CMTM3, CMTM4, CMTM6, CMTM7, CMTM8,
CMTR1, CMTR2, CMYA5, CNBP, CNDP2, CNEP1R1, CNIH1, CNIH3, CNIH4, CNKSR1, CNKSR2, CNKSR3, CNMD, CNN1, CNN2, CNN3, CNNM1, CNNM2, CNNM3, CNNM4, CNOT1, CNOT10, CNOT11, CNOT2, CNOT3,
CNOT4, CNOT6, CNOT6L, CNOT7, CNOT8, CNOT9, CNP, CNPPD1, CNPY2, CNPY3, CNPY4, CNR1, CNRIP1, CNST, CNTD1, CNTFR, CNTLN, CNTN1, CNTN4, CNTNAP1, CNTNAP2, CNTROB, COA1, COA3, COA4,
COA5, COA6, COA7, COA8, COASY, COBL, COBLL1, COCH, COG1, COG2, COG3, COG4, COG5, COG6, COG7, COG8, COIL, COL12A1, COL13A1, COL14A1, COL16A1, COL18A1, COL19A1, COL1A1, COL1A2,
COL20A1, COL21A1, COL22A1, COL23A1, COL24A1, COL25A1, COL26A1, COL27A1, COL2A1, COL4A1, COL4A2, COL4A3, COL4A4, COL4A5, COL4A6, COL5A1, COL6A4P1, COL7A1, COL8A2, COL9A2, COL9A3, COLCA1, COLGALT1, COLGALT2, COMMD1,
COMMD10, COMMD2, COMMD3, COMMD3-BMI1, COMMD4, COMMD6, COMMD7, COMMD8, COMMD9, COMT, COMTD1, COP1, COPA, COPB1, COPB2, COPE, COPG1, COPG2, COPRS, COPS2, COPS3, COPS4, COPS5, COPS6, COPS7A,
COPS7B, COPS8, COPS9, COPZ1, COPZ2, COQ10A, COQ10B, COQ2, COQ3, COQ4, COQ5, COQ6, COQ7, COQ8A, COQ8B, COQ9, CORIN, CORO1B, CORO1C, CORO2A, CORO6, CORO7, CORO7-PAM16, CORT, COTL1,
COX10, COX11, COX14, COX15, COX16, COX17, COX18, COX19, COX20, COX4I1, COX5A, COX5B, COX6A1, COX6A2, COX6B1, COX6C, COX7A2, COX7A2L, COX7B, COX7C, COX8A, COXFA4, COXFA4L2, COXFA4L3, CPA4,
CPAP, CPD, CPE, CPEB1, CPEB2, CPEB3, CPEB4, CPED1, CPLANE1, CPLANE2, CPLX2, CPLX3, CPNE1, CPNE3, CPNE4, CPNE7, CPNE8, CPNE9, CPOX, CPPED1, CPQ, CPS1, CPSF1, CPSF2, CPSF3,
CPSF4, CPSF4L, CPSF6, CPSF7, CPT1A, CPT1C, CPT2, CPTP, CPVL, CPXM1, CPXM2, CPZ, CR1L, CR2, CRABP1, CRABP2, CRACDL, CRACR2A, CRACR2B, CRADD, CRAT, CRB2, CRB3, CRBN, CRCP,
CREB1, CREB3, CREB3L1, CREB3L2, CREB3L4, CREB5, CREBBP, CREBL2, CREBRF, CREBZF, CREG1, CREG2, CRELD1, CRELD2, CREM, CRH, CRIM1, CRIP1, CRIP3, CRIPT, CRISPLD1, CRISPLD2, CRK, CRKL, CRLF3,
CRLS1, CRMP1, CRNDE, CROCC, CROCCP2, CROT, CRPPA, CRTAC1, CRTAP, CRTC1, CRTC2, CRTC3, CRX, CRY1, CRY2, CRYAB, CRYBA2, CRYBB2P1, CRYBG1, CRYGN, CRYL1, CRYM, CRYZ, CRYZL1, CS,
CSAD, CSAG1, CSDE1, CSE1L, CSF1, CSF1R, CSF2RA, CSF3, CSGALNACT2, CSK, CSKMT, CSMD2, CSMD3, CSNK1A1, CSNK1A1L, CSNK1D, CSNK1E, CSNK1G1, CSNK1G2, CSNK1G3, CSNK2A1, CSNK2A2, CSPG4, CSPP1, CSRNP1,
CSRNP2, CSRNP3, CSRP1, CSRP2, CST3, CST9, CSTB, CSTF1, CSTF2, CSTF2T, CSTF3, CSTPP1, CT55, CT62, CT83, CTAGE7P, CTBP1, CTBP1-DT, CTBP2, CTBS, CTC1, CTCF, CTCFL, CTDNEP1, CTDP1,
CTDSP1, CTDSP2, CTDSPL, CTDSPL2, CTF1, CTH, CTHRC1, CTIF, CTNNA1, CTNNA2, CTNNAL1, CTNNB1, CTNNBIP1, CTNNBL1, CTNND1, CTNND2, CTNS, CTPS1, CTPS2, CTR9, CTSA, CTSB, CTSC, CTSD, CTSF,
CTSH, CTSL, CTSV, CTSZ, CTTN, CTTNBP2, CTTNBP2NL, CTU1, CTU2, CTXN1, CTXN2, CUEDC1, CUEDC2, CUL1, CUL2, CUL3, CUL4A, CUL4B, CUL5, CUL7, CUL9, CUTA, CUTC, CUX1, CUX2,
CUZD1, CWC15, CWC22, CWC25, CWC27, CWF19L1, CWF19L2, CXADR, CXCL12, CXCL16, CXCL2, CXCL3, CXCL5, CXCL6, CXCL8, CXCR2, CXCR4, CXorf38, CXorf58, CXXC1, CXXC4, CXXC5, CYB561, CYB561A3, CYB561D1,
CYB561D2, CYB5B, CYB5D1, CYB5D2, CYB5R1, CYB5R2, CYB5R3, CYB5R4, CYB5R5, CYBA, CYBC1, CYBRD1, CYC1, CYCS, CYFIP1, CYFIP2, CYP11A1, CYP1A1, CYP1B1, CYP20A1, CYP24A1, CYP26A1, CYP26C1, CYP27A1, CYP27B1

Set: GTF2F1
general transcription factor IIF, polypeptide 1, 74kDa.  (NCBI Entrez Gene Database, 2962)
Link: http://www.ncbi.nlm.nih.gov/gene/2962
